ubiquitin ligase complex
Homo sapiens, Gene Ontology annotations

A protein complex that includes a ubiquitin-protein ligase and enables ubiquitin protein ligase activity. The complex also contains other proteins that may confer substrate specificity on the complex.

Identifier: GO:0000151
Parent terms: is a intracellular protein-containing complex; is a transferase complex
Child terms with annotated genes: nuclear ubiquitin ligase complex (61); cytoplasmic ubiquitin ligase complex (13); cullin-RING ubiquitin ligase complex (275); HULC complex (5); GID complex (11); LUBAC complex (4); Rad6-Rad18 complex (1); BRE1 E3 ubiquitin ligase complex (2); Parkin-FBXW7-Cul1 ubiquitin ligase complex (3)
Aspect: cellular component
Further genes annotated only to more specific terms: 304
Evidence codes: EXP inferred from experiment; IBA biological aspect of ancestor; IC inferred by curator; IDA direct assay; IEA electronic annotation; IPI physical interaction; ISS sequence or structural similarity; NAS non-traceable author statement; TAS traceable author statement

Genes annotated directly (79):
- RNF11 (ring finger protein 11): part of, IDA PMID:14755250; IBA; IEA
- USP7 (ubiquitin specific peptidase 7): part of, IPI PMID:24144979
- FBXO25 (F-box protein 25): part of, NAS PMID:10531035
- TIFA (TRAF interacting protein with forkhead associated domain): part of, IPI PMID:22566686; IPI PMID:29581234
- UBR4 (ubiquitin protein ligase E3 component n-recognin 4): part of, IPI PMID:38297121
- ARIH1 (ariadne RBR E3 ubiquitin protein ligase 1): part of, TAS PMID:10521492; IBA
- UBE2V1 (ubiquitin conjugating enzyme E2 V1): part of, IDA PMID:16307917
- DCUN1D1 (defective in cullin neddylation 1 domain containing 1): part of, IDA PMID:18826954
- BARD1 (BRCA1 associated RING domain 1): part of, NAS PMID:14976165
- ASB2 (ankyrin repeat and SOCS box containing 2): part of, IDA PMID:16325183; IDA PMID:24044920; IEA
- BRCA1 (BRCA1 DNA repair associated): part of, NAS PMID:14976165
- UBR2 (ubiquitin protein ligase E3 component n-recognin 2): part of, IBA; IEA
- UBE2E1 (ubiquitin conjugating enzyme E2 E1): part of, IDA PMID:16307923
- FBXW11 (F-box and WD repeat domain containing 11): part of, NAS PMID:10531035
- STUB1 (STIP1 homology and U-box containing protein 1): part of, IDA (part of brain) PMID:12150907; IDA PMID:16275660; IDA PMID:16307917
- MYCBP2 (MYC binding protein 2): part of, NAS PMID:34445249
- CAND1 (cullin associated and neddylation dissociated 1): part of, IDA PMID:12609982
- FBXO4 (F-box protein 4): part of, IDA PMID:10531035
- BRAP (BRCA1 associated protein): part of, IDA PMID:14724641
- LMO7 (LIM domain 7): part of, NAS PMID:10531035
- RNF168 (ring finger protein 168): part of, IDA PMID:19203578; IDA PMID:19203579; IEA
- TRAF7 (TNF receptor associated factor 7): part of, IDA PMID:14743216; IBA
- UBE2N (ubiquitin conjugating enzyme E2 N): part of, IDA PMID:16307917
- FBXO10 (F-box protein 10): part of, NAS PMID:10531035; NAS PMID:10531037
- FBXW4 (F-box and WD repeat domain containing 4): part of, NAS PMID:10945468
- FBXO45 (F-box protein 45): part of, NAS PMID:34445249
- TRAF3 (TNF receptor associated factor 3): part of, NAS PMID:21200404
- FBXL5 (F-box and leucine rich repeat protein 5): part of, NAS PMID:10531035
- NEDD4 (NEDD4 E3 ubiquitin protein ligase): part of, ISS; IEA
- RING1 (ring finger protein 1): part of, IEA; IBA
- SMURF2 (SMAD specific E3 ubiquitin protein ligase 2): part of, IDA PMID:14755250
- UBE2L3 (ubiquitin conjugating enzyme E2 L3): part of, TAS PMID:8563171
- UBE2J2 (ubiquitin conjugating enzyme E2 J2): part of, IPI with TMEM129 PMID:24807418
- FBXO21 (F-box protein 21): part of, NAS PMID:10531035
- RNF2 (ring finger protein 2): part of, IDA PMID:16714294; IEA; IBA
- TOPORS (TOP1 binding arginine/serine rich protein, E3 ubiquitin ligase): part of, IDA PMID:15247280
- FBXO8 (F-box protein 8): part of, NAS PMID:10945468; IEA
- RCHY1 (ring finger and CHY zinc finger domain containing 1): part of, IDA PMID:19043414
- PRKN (parkin RBR E3 ubiquitin protein ligase): part of, IDA (part of brain) PMID:12150907; IDA PMID:17314283; IDA PMID:23933751; IBA
- SKP1 (S-phase kinase associated protein 1): part of, NAS PMID:34445249
- DYRK2 (dual specificity tyrosine phosphorylation regulated kinase 2): part of, IDA PMID:19287380
- UBXN8 (UBX domain protein 8): part of, ISS
- FBXO7 (F-box protein 7): part of, TAS PMID:10531035; IDA PMID:23933751
- RNF20 (ring finger protein 20): part of, IDA PMID:16307923
- FBXL3 (F-box and leucine rich repeat protein 3): part of, NAS PMID:10531035
- UBE3D (ubiquitin protein ligase E3D): part of, IDA PMID:15749827; IBA
- PEX12 (peroxisomal biogenesis factor 12): part of, EXP PMID:24662292
- FBXO9 (F-box protein 9): part of, NAS PMID:10531035; NAS PMID:10531037
- FBXO11 (F-box protein 11): part of, NAS PMID:10531035; NAS PMID:10531037
- FBXO24 (F-box protein 24): part of, NAS PMID:10531035
- FBXL7 (F-box and leucine rich repeat protein 7): part of, NAS PMID:10531035
- TRIM27 (tripartite motif containing 27): part of, IPI PMID:24144979
- MAVS (mitochondrial antiviral signaling protein): part of, NAS PMID:21200404
- RNF40 (ring finger protein 40): part of, IDA PMID:16307923
- CBLL1 (Cbl proto-oncogene like 1): part of, IC PMID:14996930
- FBXL21P (F-box and leucine rich repeat protein 21, pseudogene): part of, NAS PMID:10531035
- ASB1 (ankyrin repeat and SOCS box containing 1): part of, IDA PMID:16325183; IBA
- TRAF6 (TNF receptor associated factor 6): part of, IPI PMID:22566686
- UBE2C (ubiquitin conjugating enzyme E2 C): part of, IDA PMID:15749827
- BRCC3 (BRCA1/BRCA2-containing complex subunit 3): part of, IDA PMID:14636569
- FBXL4 (F-box and leucine rich repeat protein 4): part of, TAS PMID:10531035
- RNF8 (ring finger protein 8): part of, IDA PMID:18001824; IDA PMID:18001825; IBA; IEA
- PEX2 (peroxisomal biogenesis factor 2): part of, EXP PMID:24662292
- RNF123 (ring finger protein 123): part of, IPI PMID:16227581
- UBR1 (ubiquitin protein ligase E3 component n-recognin 1): part of, IBA; IEA
- WWP2 (WW domain containing E3 ubiquitin protein ligase 2): part of, TAS PMID:9647693
- ASB12 (ankyrin repeat and SOCS box containing 12): part of, IDA PMID:16325183; IBA
- UBE4A (ubiquitination factor E4A): part of, TAS PMID:10089879; IEA
- RMND5A (required for meiotic nuclear division 5 homolog A): part of, ISS
- UBE4B (ubiquitination factor E4B): part of, TAS PMID:11802788; IEA
- TRAF2 (TNF receptor associated factor 2): part of, IPI with PRKN PMID:17314283; IPI PMID:29581234
- RNF144B (ring finger protein 144B): part of, IC PMID:12853982; IBA
- UBAC1 (UBA domain containing 1): part of, IPI PMID:16227581; IBA
- KCMF1 (potassium channel modulatory factor 1): part of, IPI PMID:38297121
- SUGT1 (SGT1 assembly cochaperone of MIS12 kinetochore complex): part of, TAS PMID:10445024
- BMI1 (BMI1 proto-oncogene, polycomb ring finger): part of, IDA PMID:16714294
- GPR37 (G protein-coupled receptor 37): part of, IDA (part of brain) PMID:12150907
- PEX10 (peroxisomal biogenesis factor 10): part of, EXP PMID:24662292
- IKBKG (inhibitor of nuclear factor kappa B kinase regulatory subunit gamma): part of, IPI with PRKN PMID:17314283

Genes annotated directly: part of, IEA (16):
ELOB, ELOC, FBXL12, MED1, MED10, MED11, MED12, MED17, MED21, MED30, MED31, MED7, MED8, MEGF8, MIB2, VHL

Genes annotated directly: part of, IBA (15):
- GID8 (GID complex subunit 8 homolog)
- RNF144A (ring finger protein 144A)
- RNF14 (ring finger protein 14)
- FEM1B (fem-1 homolog B)
- RNF217 (ring finger protein 217)
- FEM1C (fem-1 homolog C)
- UBR3 (ubiquitin protein ligase E3 component n-recognin 3)
- AMFR (autocrine motility factor receptor)
- RNF19A (ring finger protein 19A, RBR E3 ubiquitin protein ligase)
- ABTB1 (ankyrin repeat and BTB domain containing 1)
- ANKIB1 (ankyrin repeat and IBR domain containing 1)
- FEM1A (fem-1 homolog A)
- ARIH2 (ariadne RBR E3 ubiquitin protein ligase 2)
- YPEL5 (yippee like 5)
- RNF19B (ring finger protein 19B)
